# ZSCAN23 (zinc finger and SCAN domain containing 23)

Organism: Homo sapiens
Source: ChEA3 tissue library, brain
Content: genes co-expressed with the factor in samples of this tissue

Co-expressed genes (300):
MTND4P29, B3GNTL1P1, RP11-183C12.1, ZSWIM5P3, KAZALD1, RPS12P20, CTD-2522E6.4, ZNF70P1, PRPH2, MTCO1P19, DDX25, SLC22A13, SLC38A11, GAS2, CYCSP44, ADAMTS6, ARHGAP29, CYP4Z1, RP11-613C6.4, SLC25A39P1, ZNF514, RWDD2B, ARR3, OR2A1, ABCA10,
RP11-384K6.6, EDN3, ABCA9, GLULP5, SANBR, GPATCH2L, EFCAB13, RP11-525G12.1, FBXL9P, SLC38A4, ABCB4, TXLNGY, UBXN2B, RP11-167N24.3, EYA1, COL21A1, MTND6P2, IFT20, LINC03041, MTND6P9, OR7E156P, GK5, RP11-544A12.5, MRPS18AP1, OR5AM1P,
MYOM3, RP11-12L8.2, TOB1, MTND1P28, TECRL, LCLAT1, CYP7A1, TBC1D19, ZNF876P, BEND3P1, SLC9C1, TWIST1, PPM1B, RP11-153M7.3, DASS-161H22.6, KRT17P5, RPL32P9, SLC22A25, CTD-2301A4.3, GCFC2, GAS2L1P2, RFTN2, MARCHF6, EPPIN, JMJD1C,
RP11-484L7.2, TMEM182, RALGAPA2, RP11-9J18.1, MTND6P24, CTC-571O20.1, MS4A3, UBE2Q2P6, C11orf21, FAM180B, RP11-368J22.2, RDH16, CACNA1F, ATP6V1G2-DDX39B, DARS1, ZNF638, DAOA, AXDND1, ADPRM, GCSAML, HELB, RP11-708L7.9, ACSM2A, AKR1B15, ADAM10,
CCDC180, RP11-474N8.9, CEP83, FASLG, PARP15, C9orf152, ANXA4, AQP10, GADL1, EPM2AIP1, CELA3B, INPP4B, GGNBP1, ZSCAN30, RP11-266L9.6, ZNF81, OR11A1, MRPS18CP6, HNRNPA1P72, MTND6P15, RP11-320P11.1, CFAP69, GTF2IP7, EIF4E, SAR1B,
ARL17A, OLA1P3, TPH2, TP53BP1, PHIP, ITGA1, ZFP90, AP000654.5, PABPC1P11, CD40, CHRNA2, ALPK1, RC3H1, ANKRD20A19P, CFAP70, DEFB112, TACR2, RP5-1173I20.1, RP11-34H11.6, XRN1, PTPN13, RP13-685P2.7, CCDC14, DIXDC1, RP11-21G15.1,
FAM117B, FAM114A2, VDAC1P7, PPP1R3A, SEMA6A, ADRB3, ACAP2, ACOT11, RP11-458F8.1, DNAJC19P6, PCDHA4, STRN3, PRDM6, B4GALNT2, RP4-682E18.1, MARCHF1, PTBP2, WHAMMP3, TRIB1, LRRC34, KRT17P7, CCDC125, RP11-74M13.5, ALPP, NXNL2,
FNBP4, TIGD1, CPED1, ZNF880, TCAF2, TUB, PEAR1, TG, AKAP13, CTD-2554C21.2, CTD-2267D19.7, FCRL5, GYG2P1, ANKLE1, ARHGAP15, KCNE4, BROX, PAQR5, IGFL4, C4BPB, KYNU, AC008072.1, RP5-964H19.2, NUP155, OGT,
TOGARAM2, XAF1, TMPRSS11F, ANKRD36BP2, SCGB1A1, GOLT1B, TMTC2, DMRTA1, OPRM1, ADGRE2, SPDYE8, RP11-490K7.4, AMD1P4, RBMS3, RP4-789D17.4, GSTM2, HTRA4, RP11-686D22.10, ZNF518A, AK3P3, TMC2, DMRTB1, NDUFA5P4, USP38, HBP1,
KLRD1, ARID1B, ANKRD10, RSPRY1, EYS, KCTD9P5, IGHV3-21, IL9RP4, PPIP5K2, PMS2P2, PHC3, RP11-178C3.8, CYSLTR1, OGA, HMGN1P28, CDH11, RP11-455G16.1, RNF216, FAM91A1, RP11-184C23.4, ASB3, SLC6A20, AC069257.6, DNMT3A, TRA2A,
FAM186B, POTEC, FAM241A, ZNF532, UFM1, GPR63, TMEM154, BCL11A, ZNF766, RASEF, SPATA6L, EFCAB6, TIA1, POGZ, FRK, REV3L, ZNF519, TRIM66, BMS1P2, ORC4, BAZ2B, MYLK3, SEMA3A, CSPG4P12, SPDYE9,
GALR1, SPDYE11, OFD1P4Y, RP11-89B16.2, ANKRD18CP, DMRTA2, CLN5, FABP2, SKIL, SF3B1, NAB1, RP11-244E17.1, ACSM2B, TNFRSF9, FMO5, MCM3, FLRT2, FCRL3, PCMTD1, SEC14L6, RP11-668G10.2, PDE6A, HTN1, HLTF, SIRPB1
